Organism: Rattus norvegicus
Source: Gene Ontology annotations
Aspect: biological process
Evidence codes: IEA electronic annotation; ISO sequence orthology

Genes annotated directly (3):
- Nfkbiz (NFKB inhibitor zeta): involved in, IEA; ISO
- Krt2 (keratin 2): involved in, ISO
- Crnn (cornulin): involved in, IEA; ISO

GO term: keratinocyte activation
A change in the morphology or behavior of a keratinocyte resulting from exposure to an activating factor such as a cellular or soluble ligand. Upon activation, keratinocytes become migratory and hyperproliferative, and produce growth factors and cytokines.
Identifier: GO:0032980
Parent terms: is a cell activation
